Organism: Homo sapiens
Source: Enrichr library DGIdb Drug Targets 2024
Set type: protein targets of a drug or compound
Resource: https://dgidb.org/

Genes (21):
ABCG2 CAPN10 CCL17 CYP2C8 CYP2D6 CYP3A4 CYP3A7 FKBP1A FMO3 GPT HSD11B1 IL18 IL2 KCNJ11 KCNQ1 LEP NOD2 SPP1 SUMO4 UGT1A4 ZSCAN25

Gene set: TACROLIMUS
